Organism: Homo sapiens
Source: miEAA, miRPathDB Reactome mature

microRNAs (2):
- hsa-miR-1260b
- hsa-miR-7156-3p

microRNA set: Cholesterol biosynthesis via desmosterol
